SGK1/Sgk1
Mus musculus, PTMsigDB

Category: kinase substrate sites curated by PhosphoSitePlus

Substrates and sites (4):
- Nos2 (nitric oxide synthase 2, inducible): S903; S733
- Map2k4 (mitogen-activated protein kinase kinase 4): S78
- Ndrg1 (N-myc downstream regulated gene 1): T346
- Kcnj1 (potassium inwardly-rectifying channel, subfamily J, member 1): S25
